# compound eye photoreceptor development

Organism: Drosophila melanogaster
Source: Gene Ontology annotations
Aspect: biological process
Evidence codes: IBA biological aspect of ancestor; IEA electronic annotation; IEP expression pattern; IMP mutant phenotype; TAS traceable author statement

The process whose specific outcome is the progression of a light-responsive receptor in the compound eye over time, from its formation to the mature structure.

Genes annotated directly (24):
- Pph13 (PvuII-PstI homology 13): involved in, IMP PMID:20667913
- Mer (Merlin): involved in, IEA
- Atx2 (Ataxin-2): involved in, IMP PMID:18271626
- Alk (Anaplastic lymphoma kinase): involved in, IMP PMID:17350579
- DCTN1-p150 (Dynactin 1, p150 subunit): involved in, IMP PMID:9108366
- dac (dachshund): involved in, IMP PMID:15242803
- crb (crumbs): involved in, IMP PMID:14631116
- Smyd4-2 (SET and MYND domain containing, class 4, member 2): involved in, IMP PMID:26230726; IBA
- Moe (Moesin): involved in, IEA
- jeb (jelly belly): involved in, IMP PMID:17350579
- sens (senseless): involved in, IMP PMID:14711872
- klar (klarsicht): involved in, IMP PMID:9491895
- Raf (Raf oncogene): involved in, IMP PMID:8013459
- Smyd4-3 (SET and MYND domain containing, class 4, member 3): involved in, IMP PMID:26230726; IBA
- Dab (Disabled): involved in, IMP PMID:9671493
- Ten-m (Tenascin major): involved in, IMP PMID:17685476
- ttk (tramtrack): involved in, IEA
- rno (rhinoceros): involved in, IMP PMID:14704181
- oc (ocelliless): involved in, TAS PMID:14505358; IMP PMID:20667913
- Smyd4-4 (SET and MYND domain containing, class 4, member 4): involved in, IMP PMID:26230726
- Doa (Darkener of apricot): involved in, IEP PMID:11014821; IMP PMID:11014821
- Smyd4-1 (SET and MYND domain containing, class 4, member 1): involved in, IMP PMID:26230726
- eya (eyes absent): involved in, IMP PMID:15242803
- Delta (delta): involved in, IMP PMID:15113404

Further genes annotated to more specific terms (61):
Amph, bdl, boss, CadN, CadN2, Cam, capt, chp, didum, dysc, EMC3, eys, fry, GAA1, grh, Ire1, kibra, Lar, Liprin-alpha, Lis-1, lola, lz, mbl, Mob2, msk,
ninaE, ninaG, Nrk, p47, Pez, PIG-C, PIG-S, PIG-V, PQBP1, prom, Pten, pyd, Rab11, Rab6, Rac1, rau, RhoGAP100F, Rich, Rip11, rumi, sav, Sec6, seq, Slik, SP2353,
stan, Su(dx), Syn2, Synd, tau, tsr, tutl, vimar, Vps4, wts, yki

Identifier: GO:0042051
Parent terms: is a eye photoreceptor cell development; part of compound eye photoreceptor cell differentiation
Child terms with annotated genes: rhabdomere development (43); R8 cell development (12); R7 cell development (15); R8 cell-mediated photoreceptor organization (2); R1/R6 development (1); R3/R4 development (1)
